sterol metabolic process
Dictyostelium discoideum, Gene Ontology annotations

The chemical reactions and pathways involving sterols, steroids with one or more hydroxyl groups and a hydrocarbon side-chain in the molecule.

Identifier: GO:0016125
Synonyms: sterol metabolism
Parent terms: is a steroid metabolic process
Child terms with annotated genes: cholesterol metabolic process (4); ergosterol metabolic process (3); sterol biosynthetic process (16)
Aspect: biological process
Evidence codes: IBA biological aspect of ancestor; IDA direct assay; IEA electronic annotation

Genes annotated directly (3):
- ebp (hypothetical protein): involved in, IEA
- ugt52 (FYVE-type zinc finger-containing protein): involved in, IDA PMID:10224056; IBA
- sqle (squalene epoxidase): involved in, IEA

Genes annotated directly: involved in, IBA (5):
DDB_G0277723, DDB_G0268184, ugt2, DDB_G0271544, ugt3

Further genes annotated to more specific terms (13):
DDB_G0270946, erg24, hmgA, cas1, smt1, DDB_G0267448, DDB_G0279611, hmgB, DDB_G0269788, DDB_G0275359, fdfT, erg2, mvd
